Gene set: PMC7242345-41467 2020 Article 16162.nxml--ERBB3 ERBB3
Species: Homo sapiens
Database: Enrichr library Rummagene kinases
Study: PMC7242345
Set type: gene sets mined from supplementary tables of open-access papers
Resource: https://rummagene.com/

Genes (13):
- C7 (complement C7)
- DSC3 (desmocollin 3)
- GNG4 (G protein subunit gamma 4)
- IDO1 (indoleamine 2,3-dioxygenase 1)
- KRT1 (keratin 1)
- KRT8 (keratin 8)
- MYH11 (myosin heavy chain 11)
- PADI3 (peptidyl arginine deiminase 3)
- RPSA (ribosomal protein SA)
- RPSA2 (ribosomal protein SA 2)
- SCG2 (secretogranin II)
- SNAI2 (snail family transcriptional repressor 2)
- VIM (vimentin)
